# phosphoprotein phosphatase activity

Organism: Candida parapsilosis CDC317
Source: Gene Ontology annotations
Aspect: molecular function
Evidence codes: IDA direct assay; IEA electronic annotation

Catalysis of the reaction: a phosphoprotein + H2O = a protein + phosphate. Together with protein kinases, these enzymes control the state of phosphorylation of cellular proteins and thereby provide an important mechanism for regulating cellular activity.

Genes annotated directly: enables, IEA (6):
- CMP1 (calcineurin catalytic subunit A)
- CPAR2_402520 (phosphatase)
- CPAR2_501760 (uncharacterized protein)
- CPAR2_807960 (protein serine/threonine phosphatase)
- PPH21 (phosphoprotein phosphatase 2A catalytic subunit)
- SIT4 (type 2A-related serine/threonine-protein phosphatase)

Shown not to apply (1):
- PHO15 (4-nitrophenylphosphatase): enables, IDA PMID:30304493

Further genes annotated to more specific terms (7):
CDC14, CPAR2_105390, LTP1, MIH1, PTP2, TEP1, YVH1

Identifier: GO:0004721
Synonyms: phosphoprotein phosphohydrolase activity; protein phosphatase activity
Parent terms: is a phosphatase activity; is a catalytic activity, acting on a protein
Child terms with annotated genes: protein serine/threonine phosphatase activity (3); protein tyrosine phosphatase activity (3); protein tyrosine/serine/threonine phosphatase activity (4); MAP kinase phosphatase activity (1)
